Organism: Mus musculus
Source: miEAA, miRTarBase mature

microRNAs (1):
- mmu-miR-19b-3p

microRNA set: Trappc10
